# SRP-dependent cotranslational protein targeting to membrane, signal sequence recognition

Organism: Rattus norvegicus
Source: Gene Ontology annotations
Aspect: biological process
Evidence codes: IBA biological aspect of ancestor; IEA electronic annotation; ISO sequence orthology

The process in which SRP binds to the signal peptide in a nascent protein, causing protein elongation to pause, during cotranslational membrane targeting.

Genes annotated directly (4):
- Srp19 (signal recognition particle 19): involved in, IBA
- Srp54a (signal recognition particle 54A): involved in, ISO
- Rn7sl1 (RNA component of signal recognition particle 7SL1): involved in, IEA
- Metazoa_SRP: involved in, IEA

Identifier: GO:0006617
Synonyms: signal sequence recognition during SRP-dependent cotranslational protein targeting to membrane; SRP-dependent cotranslational membrane targeting, signal sequence recognition; SRP-dependent cotranslational protein-membrane targeting, signal sequence recognition
Parent terms: is a protein-containing complex assembly; part of SRP-dependent cotranslational protein targeting to membrane
